# 15466718-Table1

Organism: Homo sapiens
Source: Harmonizome dataset GeneSigDB Published Gene Signatures
Set type: PubMedID
Association: gene-PubMedID associations by PubMedID of publication reporting gene signature
Measurement: association by data aggregation

Genes (26):
FABP5, COX14, UXS1, KNOP1, STARD10, ACKR3, TIMM8A, LAGE3, B2M, MRPS21, CRABP2, FMC1, E2F8, HOXD4, ANAPC13, PMP22, METTL5, LPL, STMN2, POLR3K, TIMM8B, SEMA4B, PIGX, NOP10, COX17,
MYCN

Study: PMID:15466718
Link: http://genesigdb.org/genesigdb/signaturedetail.jsp?signatureId=15466718-Table1
